Gene set: Protein Degradation Dysregulation in Dementia (Hypothesis)
Species: Homo sapiens
Database: Enrichr library Elsevier Pathway Collection
Set type: genes taking part in a curated pathway
Resource: http://www.transgene.ru/disease-pathways/

Genes (20):
- AMFR (autocrine motility factor receptor)
- C9orf72 (C9orf72-SMCR8 complex subunit)
- DERL1 (derlin 1)
- DERL2 (derlin 2)
- DNAJC10 (DnaJ heat shock protein family (Hsp40) member C10)
- EDEM1 (ER degradation enhancing alpha-mannosidase like protein 1)
- ERLEC1 (endoplasmic reticulum lectin 1)
- HSPA5 (heat shock protein family A (Hsp70) member 5)
- NGLY1 (N-glycanase 1)
- NPLOC4 (NPL4 homolog, ubiquitin recognition factor)
- RAD23A (RAD23 nucleotide excision repair protein A)
- RNF5 (ring finger protein 5)
- RPN1 (ribophorin I)
- SEL1L (SEL1L adaptor subunit of SYVN1 ubiquitin ligase)
- SELENOS (selenoprotein S)
- SYVN1 (synoviolin 1)
- UBQLN1 (ubiquilin 1)
- UBQLN2 (ubiquilin 2)
- UFD1 (ubiquitin recognition factor in ER associated degradation 1)
- VCP (valosin containing protein)
